Organism: Homo sapiens
Source: Rat Genome Database disease ontology annotations
Evidence codes: IAGP association of genotype and phenotype

Genes annotated directly (1):
- GNPNAT1 (glucosamine-phosphate N-acetyltransferase 1): IAGP from ClinVar; IAGP from OMIM; IAGP from ClinVar PMID:25741868

Disease: RHIZOMELIC DYSPLASIA, AIN-NAZ TYPE
This disease is characterized by severe short stature with marked rhizomelic shortening of the limbs, platyspondyly, and large hands and feet relative to height.
Identifier: DOID:9001924
Synonyms: Ain-Naz type of rhizomelic dysplasia; RHZDAN
Parent terms: is a bone development disease
